Disease: cerebellar ataxia, neuropathy, and vestibular areflexia syndrome
Species: Rattus norvegicus
Database: Rat Genome Database disease ontology annotations
Description: A syndrome characterized by adult onset of features ranging from isolated sensory peripheral neuropathy to slowly progressive cerebellar ataxia, neuropathy, and vestibular areflexia that has material basis in homozygous or compound heterozygous pentanucleotide repeat expansion or truncation mutations in the RFC1 gene on chromosome 4p14. Additional associated features include cough and gastroesophageal reflux.
Identifier: DOID:0070148
Synonyms: CANVAS; CEREBELLAR ATAXIA WITH NEUROPATHY AND BILATERAL VESTIBULAR AREFLEXIA SYNDROME; hereditary sensory and autonomic neuropathy type 1B; hereditary sensory and autonomic neuropathy, type IB; hereditary sensory and autonomic neuropathy, type I, with cough and gastroesophageal reflux; hereditary sensory neuropathy type 1B
Parent terms: is a hereditary sensory and autonomic neuropathy; is a autosomal recessive disease; is a cerebellar ataxia; is a syndrome; is a gastroesophageal reflux disease; is a Bilateral Vestibulopathy; is a Cough
Evidence codes: ISO sequence orthology

Genes annotated directly (1):
- Rfc1 (replication factor C subunit 1): ISO from CTD; ISO from OMIM; ISO from ClinVar PMID:25741868; 3 more
